regulation of mRNA stability (GO:0043488)
Rattus norvegicus, miEAA, GO Annotations indirect mature

microRNAs (16):
- rno-let-7a-5p
- rno-let-7b-5p
- rno-let-7c-5p
- rno-let-7d-3p
- rno-let-7i-5p
- rno-miR-129-5p
- rno-miR-134-5p
- rno-miR-138-5p
- rno-miR-141-3p
- rno-miR-185-5p
- rno-miR-21-5p
- rno-miR-223-3p
- rno-miR-320-3p
- rno-miR-378a-5p
- rno-miR-382-5p
- rno-miR-92a-3p
